VPS4B
Homo sapiens, miEAA, miRTarBase mature

microRNAs (26):
- hsa-miR-124-3p
- hsa-miR-125b-5p
- hsa-miR-128-3p
- hsa-miR-155-5p
- hsa-miR-19a-3p
- hsa-miR-19b-3p
- hsa-miR-216a-3p
- hsa-miR-25-3p
- hsa-miR-32-5p
- hsa-miR-363-3p
- hsa-miR-367-3p
- hsa-miR-3681-3p
- hsa-miR-488-3p
- hsa-miR-5094
- hsa-miR-5186
- hsa-miR-526b-5p
- hsa-miR-548m
- hsa-miR-5681a
- hsa-miR-6730-5p
- hsa-miR-6780a-3p
- hsa-miR-6881-3p
- hsa-miR-7111-3p
- hsa-miR-877-3p
- hsa-miR-92a-3p
- hsa-miR-92b-3p
- hsa-miR-935
